# PD227354

Organism: Homo sapiens
Source: Probes & Drugs

Targets (7):
- SMN1 (survival of motor neuron 1, telomeric): biochemical pActivity 5.35
- PTPN11 (protein tyrosine phosphatase non-receptor type 11): biochemical pActivity 4.8
- IMPA1 (inositol monophosphatase 1): biochemical pActivity 4.65
- RAB9A (RAB9A, member RAS oncogene family): biochemical pActivity 5.65
- NPC1 (NPC intracellular cholesterol transporter 1): biochemical pActivity 5.25
- HSD17B10 (hydroxysteroid 17-beta dehydrogenase 10): biochemical pActivity 4.4
- ALDH1A1 (aldehyde dehydrogenase 1 family member A1): biochemical pActivity 5.05
